GO term: fumarate hydratase activity
Species: Canis lupus familiaris
Database: Gene Ontology annotations
Description: Catalysis of the reaction: (S)-malate = fumarate + H2O.
Identifier: GO:0004333
Parent terms: is a hydro-lyase activity
Aspect: molecular function
Evidence codes: IBA biological aspect of ancestor; IEA electronic annotation

Genes annotated directly (1):
- FH (fumarate hydratase): enables, IEA; IBA
